BCR-ABL-IN-1
Homo sapiens, Probes & Drugs

Targets (11):
- BCR (BCR activator of RhoGEF and GTPase): biochemical pActivity 6.46
- PDGFRB (platelet derived growth factor receptor beta): biochemical pActivity 5.3
- PDGFRA (platelet derived growth factor receptor alpha): biochemical pActivity 5.3
- PRKCA (protein kinase C alpha): biochemical pActivity 6.75
- ABL1 (ABL proto-oncogene 1, non-receptor tyrosine kinase): biochemical pActivity 6.46
- PRKACG (protein kinase cAMP-activated catalytic subunit gamma): biochemical pActivity 5.7
- PRKACA (protein kinase cAMP-activated catalytic subunit alpha): biochemical pActivity 5.7
- PRKCD (protein kinase C delta): biochemical pActivity 5.36
- EGFR (epidermal growth factor receptor): biochemical pActivity 6.28
- PRKACB (protein kinase cAMP-activated catalytic subunit beta): biochemical pActivity 5.7
- SRC (SRC proto-oncogene, non-receptor tyrosine kinase): biochemical pActivity 6.3
